# L5 intratelencephalic projecting glutamatergic neuron, allen brain

Organism: Homo sapiens
Source: Human Reference Atlas ASCT+B tables
Organ: allen brain

Gene markers (18):
AC079380.1 HS3ST2 NPFFR2 LINC02196 MAMDC2 AC016687.2 MKX AC017050.1 RBM20 AL138927.1 TRABD2A AC111006.1 MYBPC1 AC099517.1 MIR924HG Z68323.1 AC060765.2 AC008415.1
